Set: BIOCARTA_FIBRINOLYSIS_PATHWAY
Species: Homo sapiens
Database: MSigDB 2026.2.Hs, BioCarta pathways
Description: Fibrinolysis Pathway. Clot formation and fibrinolysis is a balance of plasmin activation/inhibition and thrombin-thrombomodulin activity that regulates fibrin polymer formation and degradation. Active thrombin is produced by the cleavage of prothrombin in the intrinsic thrombin activation pathway or the extrinsic thrombin activation pathway. Cleavage of fibrinogen by thrombin releases the fibrin monomers that auto-polymerize within seconds into fibrin threads or fibers. The coagulation cascade has many feedback loops. One example is the binding of thrombin to the fibrin polymers resulting in a reduction in soluble thrombin. The fibers form a more stable clot as a result of the covalent bonds formed by activated factor XIII enzyme (also known as Fibrin stabilizing factor). These fibers form a mesh the traps platelets, blood cells and plasma to form a clot. The removal of the clot is caused by plasmin cleavage of the fibrin monomers into soluble fibrin degradation products. Plasmin is formed by the cleavage of plasminogen between Arg561 and Val562. Plasmin is a two-chain trypsin-like serine protease. Plasminogen activator inhibitor 1 (PAI1) and plasminogen activator inhibitor 2 (PAI2) inhibit cleavage of plasminogen by tissue-type plasminogen activator (tPA) or urokinase plasminogen activator (uPA). The presence of fibrin fibers and fibrin degradation products exert a two-fold stimulation of tPA and uPA. Plasmin activity is also inhibited by alpha2-antiplasmin. Thrombin activatable fibrinolysis inhibitor (TAFI) is a carboxy-peptidase B-like proenzyme activated by the thrombin-thrombomodulin dimer. TAFI cleaves (DD)E2 to separate DD and E fragments which do not enhance the activation of tPA or uPA and results in a reduced feedback signal. Disease Significance: Overabundance or increased activity of the plamsminogen activator inhibitors or reduced presence or function of tPA or uPA can result in atherosclerotic disease and venous thrombosis due to an increase in fibrin deposition or formation of a thrombus. Thrombosis can also result from plasminogen deficiency caused by a lack of protein or lack of functional protein. Reduced or depleted levels of alpha2-antiplamin can result in severe bleeding disorders.

Members (12):
- SERPINB2 (serpin family B member 2)
- SERPINE1 (serpin family E member 1)
- PLG (plasminogen)
- CPB2 (carboxypeptidase B2)
- PLAU (plasminogen activator, urokinase)
- FGG (fibrinogen gamma chain)
- F13A1 (coagulation factor XIII A chain)
- F2 (coagulation factor II, thrombin)
- FGA (fibrinogen alpha chain)
- FGB (fibrinogen beta chain)
- PLAT (plasminogen activator, tissue type)
- F2R (coagulation factor II thrombin receptor)
